Organism: Homo sapiens
Source: Enrichr library ARCHS4 TFs Coexp
Set type: genes whose expression correlates most with the named gene across public RNA-seq samples
Resource: http://amp.pharm.mssm.edu/archs4

Genes (299):
CYLD, SMCHD1, ITGA4, DENND4C, TP53INP1, KDM7A, BCL2, ATG2B, KMT2C, STK4, INPP4B, SRCAP, ARHGEF12, AKNA, ZBED6, SFT2D2, ENTPD5, XRN1, PARP4, TAOK1, IFI16, RBM33, RALGAPB, IQGAP1, AGO2,
ATP11A, CICP14, ITPR2, RASGRP1, CASZ1, OTUD4, STAT1, SLMAP, WASH5P, ITSN2, SZT2, TCF20, RP11-686D22.10, TC2N, CDK13, ZBTB1, SMG1, DDI2, FOXN3, HERC1, CHD3, RUNX1, RNF169, MALT1, DOCK8,
DNAH8, MAP3K1, DOCK9, GPBP1L1, PTPRJ, SP1, KAT6A, WDR26, RP11-488L18.4, DNHD1, KMT2A, POTEI, TAB2, KLF13, TRRAP, MYSM1, TRIP12, USP24, KDM2A, PDS5A, MBNL1, PTP4A2, BIRC6, ABHD2, FAM120A,
EFCAB14, MCL1, MBD2, PCNX1, KLK3, NLRC5, NR3C1, GPR174, DOCK2, TPT1, VPS13A, TCF7, POTEM, AHCTF1, DICER1, ESYT2, HELB, PARP14, AGFG1, MYCBP2, CCDC88C, RALGAPA2, TAF1, GVINP1, HELZ,
CREBBP, LRRFIP1, ETS1, ZNF609, ARAP2, TASOR2, PIKFYVE, OR51E1, PURB, BLTP1, NR4A1, DTX3L, JAK1, HIVEP2, TGOLN2, SLK, UBR5, HUWE1, NIPBL, LIMD1, FLI1, LY75, IKZF1, CEP350, VPS13D,
ASXL2, LPP, RORA, NUFIP2, SP100, ZZEF1, NOTCH2NLA, EMB, ATM, PRDM2, SLFN5, NUMA1, PCF11, SRRM2, UBR4, IL7R, NR2C2, RREB1, WNK1, TMEM63A, TMEM14EP, SNRK, PHC3, FNBP4, SPG11,
LRBA, AKAP13, ZFP91, PPTC7, PACS1, LENG8, STRN, NSD1, ERGIC1, GOLGB1, GATAD2B, DYRK1A, ITK, TEP1, CYTH1, SCAF11, PTBP3, RP11-810K23.7, SMG1P1, ZC3H11A, VCPIP1, MORC4, SULT1B1, STEAP4, PDLIM5,
SP3, DMXL1, AFF1, EP300, AP000769.1, CFLAR, TRIM56, TECTB, EIF2AK2, NOTCH2, SLC7A6, FYB1, LNPEP, FNBP1, CHD2, HECTD1, SYNE3, MAML2, SLC12A6, VPS13B, SMARCA2, CAST, CNOT1, NFATC3, PARP15,
RNF213, VPS13C, DENND11, AHNAK, USF3, TUT7, RP11-124L9.2, FAM241A, MED13, TACC1, DOCK11, MYH11, SEMA4D, ZBTB37, MACF1, WIPF1, HECTD4, NCOA2, TRPM7, CEP120, ARFGEF1, DDX17, ANKRD44, ZNF831, DYRK2,
TAP2, TAB3, ATP8B2, RESF1, JADE2, BLOC1S6, MAP3K2, PRKCH, PLCG2, MARF1, RASSF3, MLLT6, SEC16A, KMT2D, CRYBG1, BAZ2A, PTAR1, APOL6, PARP8, UHMK1, LMAN1L, ERAP1, SETX, TRPM8, MCTP2,
SLC45A3, RBL2, HECA, NFAT5, KLK4, ATXN7, RANBP2, ATP11B, SSH2, CYP4F30P, ZNF217, IKZF3, PHF12, ADAR, NCKAP1L, TRANK1, ZFC3H1, PTPRC, NPIPB5, DOCK10, NKX3-1, TRAPPC10, PATJ, ABCC4, PLEKHA2,
HLA-DQA1, AAK1, RCAN3, USP34, DDX6, KIAA1328, FAM111A, EIF4B, SYNE2, ARFGEF2, PCSK7, GIMAP8, MED13L, ZDHHC20, CDK12, KHNYN, OGT, HIPK1, CNOT6L, ARID1B, ASH1L, ERBIN, OR51C1, SMCR8

Gene list: ELK4 human tf ARCHS4 coexpression
